Organism: Homo sapiens
Source: DisGeNET, all sources
Class: Disease or Syndrome

Score 0.1 to 0.3 (6):
- MBTPS2 (membrane bound transcription factor peptidase, site 2)
- XIAP (X-linked inhibitor of apoptosis)
- IL10RA (interleukin 10 receptor subunit alpha)
- IL10RB (interleukin 10 receptor subunit beta)
- KRT17 (keratin 17)
- IL17RA (interleukin 17 receptor A)

Score below 0.1, mostly text-mined (3):
EGFR IL10 IL36RN

Disease: Folliculitis
UMLS: C0016436
